RAB40B (Homo sapiens): relations recorded in curated interaction databases

RAB40B interacts with ANKRD27 (BioGRID) [PMID 25661869]; APP (BioGRID) [PMID 21832049]; ARHGAP29 (BioGRID) [PMID 33999101]; ARHGEF26 (BioGRID) [PMID 33999101]; ARIH2 (BioGRID) [PMID 33961781]; CKAP4 (BioGRID) [PMID 33999101]; CRYAA (BioGRID) [PMID 24453475]; CUL5 (IntAct/BioGRID) [PMID 18187417, 21145461, 26186194, 28514442, 33961781, 33999101 and 1 more]; DCAF17 (IntAct/BioGRID) [PMID 26186194, 28514442, 33961781]; DIAPH1 (BioGRID) [PMID 33999101]; DST (BioGRID) [PMID 33999101]; EFEMP2 (IntAct/BioGRID) [PMID 32296183]; ELOB (BioGRID) [PMID 18187417, 33961781, 33999101, 34453716]; ELOC (IntAct/BioGRID) [PMID 18187417, 19159283, 26186194, 28514442, 33961781, 33999101 and 1 more]; FHIT (IntAct/BioGRID) [PMID 21988832]; FHL3 (BioGRID) [PMID 21516116]; HNRNPL (BioGRID) [PMID 28611215]; ISCA1 (IntAct/BioGRID) [PMID 26186194, 28514442, 33961781]; LIMA1 (BioGRID) [PMID 33999101]; LMO7 (BioGRID) [PMID 33999101]; MAP2K1 (BioGRID) [PMID 33999101]; RAB40AL (IntAct/BioGRID) [PMID 26186194, 28514442, 33961781]; RAB40C (IntAct/BioGRID) [PMID 26186194, 28514442, 33961781]; RABGGTB (IntAct/BioGRID) [PMID 26186194, 28514442, 33961781]; RACK1 (BioGRID) [PMID 33999101].
RAB40B interacts with RAP2A (BioGRID) [PMID 35293963]; RAP2B (BioGRID) [PMID 35293963]; RAP2C (BioGRID) [PMID 35293963]; RNF7 (BioGRID) [PMID 33961781, 33999101, 34453716]; WFDC1 (IntAct/BioGRID) [PMID 21988832]; YWHAQ (BioGRID) [PMID 33999101]; YWHAZ (BioGRID) [PMID 33999101].